Organism: Rattus norvegicus
Source: Rat Genome Database disease ontology annotations
Evidence codes: ISO sequence orthology

Genes annotated directly (1):
- Apoe (apolipoprotein E): ISO from OMIM; ISO from ClinVar PMID:10213549; ISO from CTD PMID:10432380; 2 more

Disease: Lipoprotein Glomerulopathy
Identifier: DOID:9008549
Synonyms: LPG
Parent terms: is a kidney disease
